LYN
Homo sapiens, Harmonizome dataset Pathway Commons Protein-Protein Interactions

LYN proto-oncogene, Src family tyrosine kinase. This gene encodes a tyrosine protein kinase, which maybe involved in the regulation of mast cell degranulation, and erythroid differentiation. Alternatively spliced transcript variants encoding different isoforms have been found for this gene. [provided by RefSeq, Jul 2011] (NCBI Entrez Gene Database, 4067)

Link: http://www.ncbi.nlm.nih.gov/gene/4067
Set type: interacting protein
Association: protein-protein associations from low-throughput or high-throughput protein-protein interaction data
Measurement: association by data aggregation

Genes (1024):
AAK1, ABCG2, ABI1, ABL1, ABL2, ABLIM3, ABR, ACAP2, ACOX3, ACSF2, ACSL3, ACTB, ACTN4, ACVR1, ACVR1B, ACVR2A, ACVR2B, ADAM15, ADAM22, ADAM28, ADCK1, ADD3, ADK, ADRM1, AFDN,
AFF4, AGK, AHNAK, AHRR, AKT1, ALCAM, ALDH18A1, ALDOA, ALG3, ALPK3, ALPP, ANAPC5, ANAPC7, ANGPT2, ANKFY1, ANKRD54, ANP32A, ANXA2, ANXA6, ANXA9, AP1S1, AP2A1, AP2A2, AP2B1, AP2M1,
AP3B1, AP3D1, AP3M1, AP3S1, APPL2, AR, ARAF, ARAP3, ARCN1, ARF6, ARFGEF1, ARFGEF2, ARFRP1, ARHGAP1, ARHGAP17, ARHGAP18, ARHGAP19, ARHGAP8, ARHGEF1, ARHGEF10L, ARHGEF2, ARHGEF26, ARHGEF6, ARHGEF7, ARL15,
ARL2, ARL5A, ARL6IP1, ARL8B, ATAD3B, ATF2, ATG3, ATM, ATP1A1, ATP1B1, ATP5F1A, ATP5F1B, ATP5F1C, ATP6V0C, ATP6V1A, ATP6V1B2, ATP6V1C2, ATP6V1D, ATP6V1E1, ATP6V1H, ATR, AURKA, AURKB, AZI2, BAIAP2,
BANK1, BCAP31, BCAR1, BCLAF1, BCR, BIN1, BLK, BLNK, BLOC1S1, BLOC1S2, BLOC1S4, BMP2K, BMPR1A, BNIP1, BRAF, BRD3, BRD4, BTK, BUD13, C2CD5, CAB39, CAD, CALM1, CALR, CAMK2A,
CAMK2B, CAMK2D, CAMK2G, CAMKK2, CASK, CASP3, CASP7, CASP8, CASP9, CAV1, CAV2, CBL, CBLB, CBLC, CBX6, CCNH, CCP110, CD19, CD22, CD24, CD247, CD28, CD36, CD37, CD3G,
CD72, CD79A, CD79B, CD80, CD86, CDC23, CDC42, CDC42BPA, CDC42BPB, CDC42BPG, CDC42SE2, CDH23, CDIPT, CDK1, CDK11A, CDK12, CDK13, CDK2, CDK3, CDK4, CDK5, CDK7, CDK9, CDKN1B, CENPV,
CEP97, CFAP298, CFAP91, CHEK1, CHMP6, CHP1, CHST15, CIB1, CILK1, CISD2, CKAP5, CLASP2, CLCN7, CLK1, CLN5, CLPB, CLTA, CLTCL1, CNOT10, COG3, COG4, COG5, COPB1, COPB2, COPE,
COPZ1, COQ8A, CPLX1, CPM, CPT1A, CREBBP, CRIPTO, CRKL, CSF1R, CSF2RA, CSF2RB, CSF3R, CSK, CSNK1A1, CSNK1A1L, CSNK1D, CSNK1E, CSNK1G1, CSNK1G2, CSNK1G3, CSNK2A1, CSNK2A2, CSNK2B, CTLA4, CTNNA1,
CTNNB1, CTNND1, CTSA, CTTN, CUX1, CYP4V2, DAPP1, DCK, DCTN2, DCTPP1, DDR1, DDX21, DDX3X, DDX51, DENND2C, DGKQ, DIAPH1, DKC1, DLG4, DNA2, DNM1L, DOCK1, DOCK2, DOCK5, DOCK8,
DOK1, DOK2, DOK3, DOP1B, DSG2, DTL, DTNBP1, DTX3, DTX3L, DUOXA1, DUSP3, DVL2, DYNC1I2, DYNC1LI1, DYNC1LI2, DYNLL1, DYNLRB1, DYRK1A, DYRK1B, E2F6, ECSIT, EFNA1, EFNB1, EFNB2, EFNB3,
EGF, EGFR, EHD1, EHD4, EIF2AK1, EIF2AK4, EIF3J, ELAVL1, ELMO1, ELMO3, EPB41L2, EPB41L5, EPHA1, EPHA2, EPHA3, EPHA4, EPHA5, EPHA7, EPHB1, EPHB2, EPHB3, EPHB4, EPOR, ERBB3, ERBIN,
ERGIC1, ERGIC2, ERLIN2, ERO1A, EVL, EXOC1, EXOC2, EXOC3, EXOC4, EXOC5, EXOC6, EXOC7, EXOC8, EXOSC9, EXPH5, FASLG, FBXO28, FCAR, FCER1G, FCGR1A, FCGR2A, FCGR2B, FCGR2C, FCGR3A, FER,
FERMT1, FES, FGD3, FGD4, FGFR1, FGFR2, FGR, FIG4, FIP1L1, FLII, FLOT1, FLOT2, FNBP1L, FOLR1, FOS, FRK, FRS2, FRYL, FSD1L, FYN, G3BP1, GAB1, GAB2, GAB3, GADD45GIP1,
GAK, GALC, GAPDH, GAPVD1, GBA1, GBF1, GCSAM, GDI2, GFPT1, GM2A, GNA11, GNAI1, GNAI2, GNAI3, GNAO1, GNAQ, GNAS, GNAZ, GNB1, GNB2, GNB4, GNG12, GOLGA7, GOLIM4, GOLPH3,
GOLPH3L, GOLT1B, GOPC, GOSR1, GOSR2, GP1BB, GP6, GPC1, GPRC5A, GRAMD1A, GRAP2, GRB2, GRIA3, GRIN2B, GRTP1, GSK3A, GSK3B, GTF3C2, GTPBP1, GTPBP3, HACD3, HAUS1, HAUS3, HAX1, HBS1L,
HCK, HCLS1, HGS, HIP1, HIP1R, HIPK1, HLA-B, HNRNPA1, HNRNPCL1, HNRNPK, HNRNPU, HOOK1, HOOK2, HOXC10, HOXC4, HRNR, HSP90AA1, HSP90AB1, HSP90B1, HTR2A, HTT, IBTK, ICAM1, IGF1R, IGHD,
IGHG1, IGHG2, IGHG3, IGHG4, IGHM, IGKC, IGKV1-5, IGKV4-1, IGLC1, IGLC2, IGLC3, IGLC6, IKBKE, IKBKG, IL1B, IL2RB, IL7R, ILF3, ILK, INPP5D, INPPL1, INSR, IQSEC1, IRF9, IST1,
ITGA4, ITGB1, ITGB2, ITGB3, ITK, ITPK1, ITPR1, JAK1, JAK2, JCAD, JUN, JUP, KARS1, KHDRBS1, KHDRBS2, KIF11, KIF5B, KIT, KITLG, KLC1, KLC2, KLC4, KLRG1, KNTC1, KYNU,
LAD1, LAMP1, LAMP2, LAMTOR3, LANCL1, LARP7, LAT, LAT2, LCK, LCP2, LEMD3, LGALS1, LIMA1, LIME1, LIMK1, LIMK2, LIN7C, LMNA, LMNB1, LMNB2, LNP1, LPAR1, LPAR2, LPAR3, LRBA,
LRRIQ3, LSG1, LSM14A, LSR, LY96, LYPD3, LZTS2, MAD2L1, MAIP1, MAL, MAP1S, MAP2K2, MAP2K3, MAP2K4, MAP3K11, MAP3K2, MAP3K3, MAP3K4, MAP4K1, MAP4K2, MAP4K5, MAPK1, MAPK10, MAPK11, MAPK13,
MAPK14, MAPK15, MAPK3, MAPK6, MAPK8, MAPK9, MAPKAPK2, MARK1, MARK2, MARK3, MARK4, MARVELD2, MATK, MATR3, MCL1, MCM2, MCM3, MCM4, MCM5, MCM6, MCM7, MELK, MET, MIOS, MISP,
MLLT1, MME, MNAT1, MOB1B, MON2, MOSPD2, MS4A1, MS4A2, MTOR, MUC1, MVB12A, MVP, MYO1C, MYO6, MYOF, NAAA, NAGLU, NAPA, NAPG, NCAPG, NCK2, NCSTN, NDFIP2, NEDD1, NEDD9,
NEK11, NEK6, NEK9, NEU1, NEXN, NF1, NF2, NFKB1, NFYB, NGEF, NIBAN2, NKAPL, NKIRAS2, NLK, NMT1, NOP2, NOP56, NPHS1, NQO2, NRAS, NSF, NTRK1, NUDC, NUP88, OCLN,
OSBP, OSBPL11, OSBPL3, OSBPL8, OXSR1, PACSIN2, PACSIN3, PAG1, PAK1, PAK2, PAK4, PAN2, PCTP, PCYOX1, PDCD4, PDE4A, PDE4D, PDGFB, PDGFRB, PDHA1, PDK3, PDPK1, PDS5A, PDS5B, PDZD8,
PECAM1, PGAM5, PHKG2, PHLDA2, PHLDA3, PICK1, PIK3C2A, PIK3CA, PIK3CG, PIK3R1, PIK3R3, PIK3R4, PILRB, PIP4K2C, PITPNA, PITPNM1, PKM, PKMYT1, PKN1, PKN3, PKP2, PKP3, PLA2G4A, PLAUR, PLCG1,
PLCG2, PLEC, PLEK2, PLEKHA1, PLEKHF2, PLEKHH2, PLIN3, PLK1, PLK4, PMF1, PPAN, PPM1B, PPP1CA, PPP1R12A, PPP1R15A, PPP1R8, PPP2R1B, PPP2R2A, PPT1, PRAM1, PRKAA1, PRKAB1, PRKAB2, PRKAG1, PRKAR2A,
PRKCA, PRKCB, PRKCD, PRKCG, PRKCQ, PRKD2, PRKDC, PRPF3, PRUNE2, PSAP, PSEN1, PTEN, PTK2, PTK2B, PTK6, PTP4A1, PTPN1, PTPN11, PTPN13, PTPN18, PTPN6, PTPN9, PTPRC, PXN, RAB13,
RAB18, RAB1A, RAB1B, RAB20, RAB21, RAB25, RAB2A, RAB35, RAB3GAP2, RAB43, RAB5A, RAB5B, RAB7A, RAB8A, RAB9A, RABL2A, RAC1, RACK1, RALA, RALB, RANBP1, RANGAP1, RAP1A, RAP1GDS1, RAP2B,
RASA1, RASSF8, RB1, RBM11, RBM14, RBM39, RBMX, RBX1, RDX, REPS1, RGS16, RGS7, RHEB, RHOA, RHOF, RHOG, RHOT1, RHOT2, RIC8A, RIMS2, RIN1, RINT1, RIPK2, RMND1, RNF180,
ROCK1, ROCK2, RPL10, RPL17, RPS6KA1, RPS6KA2, RPS6KA3, RPS6KA4, RPS6KA5, RPS6KA6, RPS6KB1, RPS6KB2, RRAS, RRAS2, RSRC2, RSU1, RTN4RL2, RUFY1, S100A9, S1PR1, SACK1A, SACM1L, SCAMP1, SCAMP2, SCAMP3,
SCAMP4, SCARB2, SCFD2, SCG3, SCIMP, SCYL1, SDAD1, SDF4, SEC13, SEC16A, SEC22B, SEC31A, SEC61A1, SEC61B, SEC61G, SEL1L, SELENBP1, SEPTIN10, SEPTIN11, SEPTIN2, SEPTIN7, SEPTIN8, SEPTIN9, SFN, SFT2D2,
SGK1, SGK3, SH2B2, SH2D1A, SH2D3A, SH2D3C, SH2D4A, SH3BP1, SH3BP5, SH3GL2, SH3GLB1, SH3GLB2, SH3KBP1, SHC1, SHD, SIGMAR1, SIK2, SIK3, SIPA1L1, SKAP1, SKAP2, SKP1, SLA, SLAMF1, SLC12A4,
SLC22A16, SLC30A9, SLC3A2, SLC4A1, SLITRK4, SLK, SMAD2, SMAD4, SMC1A, SMC3, SMC4, SNAP23, SNAP29, SNAPIN, SNCA, SNF8, SNTB2, SNW1, SNX1, SNX12, SNX13, SNX14, SNX15, SNX17, SNX2,
SNX27, SNX3, SNX4, SNX5, SNX6, SNX7, SNX8, SNX9, SOS1, SPC25, SPECC1, SPEG, SPESP1, SPHK1, SPHK2, SRC, SRRM2, SSB, ST6GAL2, STAM, STARD7, STAT1, STAT3, STAT5A, STAT5B,
STAT6, STEAP3, STK16, STK38, STK39, STOM, STOML2, STT3B, STX12, STX17, STX18, STX3, STX4, STX5, STX7, STXBP2, STXBP3, SVIL, SYK, SYNJ2BP, TADA2A, TAGLN2, TANK, TAOK1, TAOK3,
TAP1, TAP2, TBC1D1, TBC1D10B, TBC1D15, TBC1D17, TBC1D4, TBC1D9B, TBK1, TBKBP1, TEC, TELO2, TESK2, TFDP3, TGDS, TGFBR1, TGFBRAP1, THRAP3, TIAM1, TJP2, TLN1, TM9SF1, TMED1, TMEM94, TMOD3,
TMX1, TNF, TNFAIP8, TNFRSF14, TNFSF12, TNIK, TNK1, TNK2, TP53, TPTE2, TRAPPC3, TRAPPC4, TRAPPC5, TRAT1, TRIM28, TRIM69, TRIP10, TRPV4, TRPV6, TSC1, TSG101, TTC19, TTC7A, TTI1, TTN,
TTYH3, TUBA1B, TUBA4A, TUBB4A, TUBGCP2, TXK, TXLNA, TYK2, TYW1, UBB, UBC, UGP2, UHRF2, ULK3, UNC119, UNC93B1, URGCP, USE1, USO1, USP39, USP9X, UTP18, VAC14, VAMP3, VAPA,
VAPB, VASP, VAV1, VAV2, VAV3, VPS11, VPS16, VPS18, VPS25, VPS26A, VPS28, VPS29, VPS33A, VPS33B, VPS35, VPS36, VPS37B, VPS39, VPS45, VPS51, VPS52, VRK1, VTA1, WAS, WASH2P,
WASHC4, WASHC5, WDFY1, WDFY3, WDR43, WEE1, WLS, XPO4, XPO7, XPOT, XRN2, YEATS4, YES1, YIF1A, YKT6, ZC3H18, ZCCHC7, ZFPL1, ZNF185, ZNF189, ZNF423, ZNF577, ZW10, ZWILCH
